Disease: familial adult myoclonic epilepsy 7
Species: Rattus norvegicus
Database: Alliance of Genome Resources disease annotations
Description: A familial adult myoclonic epilepsy that has material basis in a heterozygous 5-bp repeat expansion in the RAPGEF2 gene on chromosome 4q32.1.
Identifier: DOID:0111694
Synonyms: BAFME7; BENIGN ADULT FAMILIAL MYOCLONIC EPILEPSY 7; FAME7; familial cortical myoclonic tremor and epilepsy 7; familial cortical myoclonic tremor with epilepsy 7; FCMTE7
Parent terms: is a autosomal dominant disease; is a familial adult myoclonic epilepsy
Evidence codes: IEA electronic annotation

Associated genes (1):
- Rapgef2 (Rap guanine nucleotide exchange factor 2): implicated via orthology, IEA based on RAPGEF2 (Hsa)
